EIF5A2
Homo sapiens, miEAA, NPInter mature

microRNAs (19):
hsa-miR-301a-3p hsa-miR-7-2-3p hsa-miR-562 hsa-miR-513a-3p hsa-miR-649 hsa-miR-7-1-3p hsa-miR-27b-3p hsa-miR-4272 hsa-miR-25-3p hsa-miR-130b-3p hsa-miR-374b-3p hsa-miR-130a-3p hsa-miR-155-3p hsa-miR-2053 hsa-miR-27a-3p hsa-miR-144-3p hsa-miR-3163 hsa-miR-301b-3p hsa-miR-374a-3p
